Organism: Homo sapiens
Source: Harmonizome dataset Reactome Pathways
Set type: pathway
Association: protein-pathway associations from curated pathways
Measurement: association by literature curation

Genes (15):
CDC6, CDT1, E2F1, E2F2, E2F3, GMNN, ORC1, ORC2, ORC3, ORC4, ORC5, RPS27A, UBA52, UBB, UBC

Set: Association of licensing factors with the pre-replicative complex
Link: http://www.reactome.org/PathwayBrowser/#/R-HSA-69298
